Factor: Kansl3 (KAT8 regulatory NSL complex subunit 3)
Species: Mus musculus
Database: ChIP-Atlas target genes
Method: ChIP-seq peaks within 1 kb of the transcription start site, averaged over public experiments; at most 1,000 genes are listed

Genes ranked by mean peak score (1000):
Slc39a13, Cpsf1, Dcp1a, 5730455P16Rik, Drg2, Eapp, Dffb, Cep104, Rdm1, Stx18, Stx16, Poldip3, Snrnp200, 1810024B03Rik, Mrpl44, Mrpl3, Gtf3c3, Taco1, Gtf3c6, Lamp1, Fbxw8, Alkbh3, Kctd5, Nmnat1, Lzic,
Dynlt2a2, Dynlt2a3, Acsf3, Txnl4b, Dhx38, Tcte3, Ermardl2, Ermardl1, Sar1b, Ermard, Ttc4, Klhl20, Ybey, Mcm3ap, Champ1, Eral1, Tma16, Ndufaf1, Nup214, Tex14, Smg8, Ccdc57, Mrpl21, Ighmbp2, Opa1,
Trap1, Med6, Mtg1, Psmd3, Hemk1, Pex3, Adat2, Snrnp27, B4galt7, Cdc16, Ppil4, Mrpl30, Mitd1, Klhdc4, Mfsd1, Pcid2, Cul4a, Nup133, Trmt44, Sumf1, Tti2, Dus1l, Lrriq3, Fpgt, Ddx56,
Cops8, Dpp9, Alyref2, Cdadc1, Commd4, Gpatch8, Pigc, 4930558K02Rik, Ccz1, Supt7l, Slc4a1ap, Ap1g1, Brf2, Mettl15, Sap30bp, Recql5, Ncbp2, Ncbp2as2, Metap1d, Rad54l2, Fancd2, Emc3, Washc2, Ndufa10, Mrps31,
Med23, Chchd2, Gtf2h3, Eif2b1, Mkrn2, Grcc10, Smu1, Snrpc, Clptm1l, Ankrd40, Cnot10, Mrpl1, Tbck, Aimp1, Rbm34, Mrpl58, Cwc25, Slc25a26, Washc5, Nsmce2, Tbc1d7, Nuf2, Wdr36, Wdr25, Wars1,
Vps51, Prmt9, Atg7, Tbc1d19, Med9, Rgl2, Pigq, Tatdn3, Nsl1, Ptpn11, Zfp560, Ruvbl1, Fam149b, Ecd, Sf3a3, Unc50, Coa5, Emc7, Ddx52, Gpatch3, Smn1, Bms1, Nagpa, Mrps18c, Helq,
Mterf4, Dmap1, Dus2, Ddx28, Psmf1, Mtmr9, Ldah, Tars2, Noc4l, Ddx51, Nufip1, Gpalpp1, Klhdc2, Nudt15, Mtif2, Vps25, Psmg3, Wdr45b, Nme1, Nudcd3, Tsn, Polr3b, Mrps18a, Acad9, Mrpl12,
Thoc1, Arhgef7, Ssbp1, Aar2, Acbd6, Mdh1b, Fastkd2, Gps2, Ndufs3, Kbtbd4, Tmem242, Guf1, Jrk, Med28, Ppip5k2, Gin1, Yipf2, Timm29, Atp6v1h, Trp53rkb, Serinc1, Btbd8, Zfpl1, Cdca5, Fra10ac1,
Erlin2, Ddost, Rnf7, Dnttip2, Trub2, Arb2a, Mrpl16, Vps33a, Ndufb3, Hycc2, Fahd2a, Timm44, Amdhd2, Snf8, Ap3s2, Rnf166, Ctu2, Ankle2, Ndufaf7, Cebpz, Mterf1a, Tfip11, Pabir1, Mrpl20, Mapkapk5,
Ddx1, Zfp11, Erlec1, Asb3, Mrpl53, Psmb2, Fbxw2, Fnta, Hacd2, Zcchc4, Ift52, Eif4e2, Haspin, Stk16, Glb1l, Mrps10, Trip4, Rrp1b, Tmem203, Ndor1, Mrpl48, Tmco1, Wdr90, Endov, Akr1a1,
Rft1, Krr1, Usp30, Sec13, Edc4, Pop4, Chordc1, Cog2, Cbr4, C87436, Txn2, Rnf216, Tbp, Nol10, Exoc2, Wdr70, Sptlc1, Vps11, Ube2j2, Psmg1, Cct4, Manbal, Pgap3, Rbsn, Xpnpep3,
St13, Cdk11b, Atg16l1, Pus10, Ppil3, Nif3l1, Slc33a1, Polr3f, Dzank1, Fcf1, Arel1, 4930453N24Rik, Psme3, Thoc5, Trnt1, Heatr6, Eprs1, Commd2, Ube4a, Fdxacb1, Cfap68, Ice2, Slu7, Oxnad1, Dph3,
Srp19, Wdr24, Ddx19b, Slc71a2, Ddx18, Ndufb7, Zpbp, Zbtb40, Phf7, Magohb, Bap1, Zcrb1, Pphln1, Senp5, Ndufs7, Rnf185, Palb2, Dctn5, Ift56, Secisbp2, Ndufs1, Eef1b2, Lmbr1, Odf2l, Bloc1s1,
Brms1, Ythdf2, Ptpn21, Mrps33, Mrps17, Ppig, Pigg, Rmp24, Anapc10, Abce1, Ube2g2, Kif15, 1110059G10Rik, Vps50, Rtf2, Sdhaf3, Pemt, Naxd, Ccar2, Trdmt1, Kdm4d, Cwc15, Fbxo22, Slc39a3, Mterf1b,
Bod1, Rpl9, Lias, Stoml2, Mrpl39, Cmss1, Zfp13, Rps7, Snx19, Caap1, Nek4, Rtel1, Eftud2, Dnaaf19, Wdr74, Prkacb, Cep135, Tpr, Odr4, Wdr31, Tmem222, Uba5, Acad11, Gtf2h4, Cstf2t,
Lars2, Spns1, Mpzl3, Supv3l1, Gars1, Golga1, Exosc4, Tomm22, Mrm3, Glod4, Gins3, Elac2, Ptcd2, Mrps27, Kxd1, Vac14, Wdr11, Cdk10, Isy1, Ap5z1, Mrps15, Trmt5, Slc38a6, Rnf220, Dnajc24,
Rbm42, Tefm, Bloc1s4, Mtpap, Plekhm3, Ndufv1, Dguok, Dpy19l4, Sppl2a, Tmem183a, Dcaf10, Nsfl1c, Mtx3, Brca2, Orc5, Nfx1, Mrpl11, Ncbp3, Sec22b, Magoh, Smg7, Ndufa9, Naa35, Lonp1, Catsperd,
Dnajc19, Nkap, Ppt1, Tmem101, Wdr83os, Wdr83, Clasp2, Tmem186, Pmm2, Lamtor5, Timm10, Cdk5rap1, BC003965, Fam8a1, Grn, H3c6, Ankrd13c, Chmp1b, Nploc4, Bod1l, Gtpbp10, Rbbp5, Polr1has, Polr1h, Xab2,
Pet100, Sphk2, Rpl18, Ints1, Nvl, Nrde2, Ddx49, Cope, Atg14, Tubgcp6, Acox3, Recql4, Lrrc14, Zfand2a, Trmt10c, Polr2k, Zfp959, Pdcd6ip, Fibp, Eif3m, Haus5, Xtbd1, Mtor, Zmpste24, Uspl1,
Mphosph10, Mcee, Gpam, Rptor, Dhodh, Tyw2, Wdr53, Polq, Fbxo45, Neurl2, Ctsa, Fam135a, Atxn1l, Kdm3b, Senp1, Pfkm, Lsg1, Mdn1, Vwa8, Tufm, Rlf, Mff, Cpped1, Coq2, Mrpl4,
Gosr2, Trmo, Marchf8, Trp53rka, Dld, H4c9, Itgb3bp, Efcab7, Rfc4, Pxk, Nol6, Proser1, Nhlrc3, Mrpl27, Eme1, Ino80d, Dis3l2, Klhl7, Ublcp1, Tmem68, Tgs1, C1d, Dhx8, Cox10, Rbck1,
Mbip, Klhdc8b, Ccdc71, Xrcc2, Gfm1, Aaas, Nup42, Gatb, Tfpt, Prpf31, Ints12, Gstcd, Commd9, Snrpe, Psmd14, Slc15a4, Fam227b, Dtwd1, Nsa2, Gfm2, Vps52, Rps18, Psmc2, Nek9, Alg10,
Pcm1, Ubiad1, H3c7, Usp8, Zc3h13, Otud6b, Rnaseh1, Mul1, Atg5, Prrg2, Nosip, Ccnq, H4c18, Taf11, Hpf1, Taf9, Rad17, Ak6, Utp20, Rexo4, Pacrgl, Usp20, Med17, BC005624, Crbn,
Yae1d1, Pinx1, Rpl29, Dnajc2, Chmp6, Bloc1s6, Rpl23, Smim8, Nop16, Higd2a, Eif1ad, Banf1, Cox7a2, Vps18, Tbrg4, Cd2bp2, Srp54c, Srp54b, Ppih, Man1b1, Dpp7, Supt4a, Psmd6, Nudt5, Cdc123,
Tysnd1, Znhit3, Tbc1d22a, Pelp1, Golga3, Hspa5, Tyw5, Maip1, Rps14, Galk2, Cops2, Pskh1, Nphp1, Mnat1, Emc4, Upf1, Snrpd3, Gucd1, Mcoln1, Nubpl, Mettl25, Ccdc59, Zdhhc3, Exosc7, Nup54,
Med20, Gm20517, Bysl, Utp3, Zdhhc6, Vti1a, Tyw3, Cryz, Top3b, H4c4, Tomm6, Zfp105, Man2c1, Med27, Dhx33, Faf1, Zfp668, Zfp646, Aqr, Xrn1, Frg1, Wdr81, Tsnax, Pdss1, Rrp15,
Elp1, Ddx19a, Abitram, Slc35f5, Rpf1, Vps4b, Snrpb2, Thg1l, Rad1, Brix1, Scfd1, Trpm7, Ranbp6, Dnttip1, Mrpl55, Tlk2, Rps19bp1, Mettl25b, Isg20l2, Nup155, Pgs1, Cwc22, Scfd2, Polr2c, Timm22,
Mbtps2, Sec24a, Rnf115, Polr3c, Hint3, Smpd4, Lrrc47, Vps72, Gosr1, Iftap, Cox7a2l, Zfp433, Zc3h3, Gm32687, Mecr, Acp2, Zc3hc1, Mkrn3, Zfp507, Dusp19, Rmnd1, Epg5, Dcph1, Tmem234, Eif3i,
Ap4e1, Snrpd1, H1f2, Szt2, Med8, H3c11, Stard3, Mtmr10, Zfyve26, Rad51b, Cdiptos, Cdipt, Stx8, Cfap52, Rps20, Abt1, Tomm70a, Rufy1, Nsrp1, Tnpo3, Slc36a1, Clns1a, Pih1d2, Nkapd1, Prkrip1,
Nip7, Cog8, Wdr4, Whr1, Dxo, Cwf19l1, Atp9b, Atg2a, Zscan25, Exoc3, Zranb1, Ints14, Tbl3, Aopep, Zfp276, Vps9d1, Nudt19, Dnajc11, Aurkaip1, Yju2, Atp6v1c1, Snx29, Map3k7, Polr2j, Slc35a3,
Top3a, Smcr8, Tmbim4, Mzt2, Chchd5, Tab1, Rsl24d1, Tm2d1, BC004004, Lig4, Abhd13, Urgcp, Gtf2h2, Washc1, Zc3h18, Mrpl37, Cyb5rl, Hexa, Rnf141, Skic8, Eif4a3, Agk, Thumpd3, Polr3a, Mtpn,
Arl6ip4, Pfas, Zfp119a, Malsu1, H1f3, Pdcd7, Triap1, Gatc, Srp68, Clk3, Zdhhc7, Yipf4, Bcas3, Ddx27, Psmb7, Taf1a, Hars2, Hars1, Sugct, Mplkip, Gle1, Atg101, Pwp1, Mettl9, Hdhd2,
Dbnl, Dus4l, Cog5, Rab23, Usp16, Rpl37, Ankrd17, Cdc50a, Tmem237, Adar, Anks3, Dnaaf8, Spata33, Qrsl1, Chmp1a, Tsen15, Ssna1, Anapc2, Sft2d1, Nme7, Blzf1, Senp7, H4c12, Idh3b, Ebna1bp2,
Cfap57, Kdm8, Cutc, Cox15, Phrf1, Zfp26, Hps5, Gtf2h1, Bdp1, Med4, Zfp661, Haus6, Cops9, Calr3, 1700030K09Rik, Hjurp, A730008H23Rik, Epn1, Clcn7, Spty2d1, Uchl5, Ro60, Lyrm4, H3c2, Fars2,
Zkscan17, Bcap29, Uggt1, Slc9a1, Zbtb45, Uhmk1, Rps6kc1, Purb, Zfp738, Parpbp, Nup37, Pyroxd1, Gtf3c5, Yju2b, Ndufa12, Ptar1, Dync2i2, H4c3, Cenpu, Uqcrfs1, Mfap3, Hspe1, Hspd1, Fam114a2, Ercc1,
Kdm5a, Nsun5, Zfp160, Dhx30, Tnrc6a, Snw1, Ube2z, Trappc6b, Sfi1, Gpatch2l, Nbn, Ltn1, Ccdc86, Sike1, Klhl12, Cog3, Mrpl2, Klc4, Vps41, Tbpl1, Mtx1, 2310057M21Rik, Zfp408, Gtf3c4, Ddx31,
Ddx24, Ubr4, Tpp2, Adprs, Scamp2, Hagh, Fahd1, Dph5, Zmym6, Cmtr1, Ciao2b, Brd10, Tram1, Lrrc59, Zfp113, Gar1, Eif1b, H3c10, Fam32a, Tpd52l2, Scrn3, Cirsr, Itgb1bp1, Fktn, Cpsf3,
Ranbp2, Mtbp, Mrpl13, Arl8b, Pik3c3, Gk5, Enpp4, Mettl14, Ncstn, Copa, Spout1, Ndufb6, Zer1, Amz2, Atxn7l3b, Blmh, Esyt2, Elac1, Sfswap, Ubac2, Fam98b, Dhx40, Cherp, Rnasek, H4c11,
Dhrs7b, Rspo2, Ice1, Atl2, Rrp1, Galnt11, Cstpp1, Prpf8, Ercc3, Exosc9, Nr1h2, Timm9, 2700049A03Rik, Ppp4r3b, Edrf1, Rpusd2, Chlsn, Lman2, Mthfsd, Ap2b1, Pak1ip1, Lrrc49, Trmt1, H3c13, H2bc18,
Zscan12, Rad51ap1, Ferry3, Zfp513, Pggt1b, Tmem39a, Trappc10, Cltc, Kdelr1, Eefsec, Zdhhc1, Tomm7, Mrps11, Mrpl46, Tmem9b, Ddx46, Trmt61a, Nifk, H3c15, H3c14, Bola3, Asmt, Sco1, Fbxl18, Adprm
